Organism: Gallus gallus
Source: Gene Ontology annotations
Aspect: molecular function
Evidence codes: IBA biological aspect of ancestor; IEA electronic annotation

Genes annotated directly: enables, IEA (23):
PRDM8 SMYD2 KMT5B SETD7 WHSC1 EHMT1 KMT5A PRDM13 EZH2 SETDB2 SMYD3 DOT1L ASH1L PRDM2 PRDM6 KMT2C SUV39H2 EZH1 SETD4 SETD2 WHSC1L1 NSD1 SETDB1

Genes annotated directly: enables, IBA (5):
SETMAR PRMT9 PRMT1 PRMT3 PRMT7

Further genes annotated to more specific terms (15):
- SMYD1 (SET and MYND domain containing 1)
- TP53BP1 (tumor protein p53 binding protein 1)
- JARID2 (jumonji and AT-rich interaction domain containing 2)
- METTL23
- SETBP1 (SET binding protein 1)
- KMT2A
- N6AMT1
- SETD1A (SET domain containing 1A)
- PRDM16 (PR/SET domain 16)
- SETD5 (SET domain containing 5)
- PRMT5
- KMT2D
- MECOM (MDS1 and EVI1 complex locus)
- LOC107050768 (histone-lysine N-methyltransferase SETD1A-like)
- SMYD5 (SMYD family member 5)

GO term: histone methyltransferase activity
Catalysis of the reaction: S-adenosyl-L-methionine + histone = S-adenosyl-L-homocysteine + methyl-histone. Histone methylation generally occurs on either an arginine or a lysine residue.
Identifier: GO:0042054
Synonyms: histone methylase activity; histone N-methyltransferase activity
Parent terms: is a protein methyltransferase activity; is a histone modifying activity
Child terms with annotated genes: histone H3 methyltransferase activity (31); histone H4 methyltransferase activity (12)
